Organism: Mus musculus
Source: miEAA, miRTarBase mature

microRNAs (8):
- mmu-miR-329-3p
- mmu-miR-362-3p
- mmu-miR-466f-3p
- mmu-miR-466i-3p
- mmu-miR-466q
- mmu-miR-467f
- mmu-miR-669c-3p
- mmu-miR-6955-3p

microRNA set: Fam189a1
